# ISL2 (ISL LIM homeobox 2)

Organism: Homo sapiens
Source: ChEA3 tissue library, all tissues
Content: genes co-expressed with the factor in samples of this tissue

Co-expressed genes (300):
NKX2-8, MRPS12, HMX1, NAA10, POP7, CHCHD10, RP11-425L10.1, SRM, TBX1, TRIP6, RPL27, CDC34, CCT5P2, INO80E, RANBP1, HOXC4, NME2, ZNF598, CDC45, DNPH1, TOMM40, CDKN2A, PPAN, HOXA11, H2AX,
ZMYND19, ZNF703, DDX54, CLPP, DCXR, CDT1, CH507-9B2.4, SF3A2, RPS28P7, GATD3, C1QBP, ZNF282, ATAD3A, RP11-192C21.1, PKN3, PRPF19, TMEM250, HOXD13, BP-2171C21.6, MAZ, AURKAIP1, SENP3, LRRC61, RBM42, FOXC1,
PYCR2, MRPL12, PWP2, CCDC106, THAP7, TRAP1, IMPDH1, RPS19BP1, PGAM5, NELFB, COMTD1, PHB2, RPL36AP48, RAC3, MRPS24, SNRPA, NOC2L, RPS2, STRA13, PSENEN, MYBL2, TCOF1, ZNF296, POLRMT, RP11-277B15.1,
PKMYT1, LONP1, ALYREF, U2AF2, RPS17, PES1, ZNF3, MZT2B, MYBBP1A, HOXD11, CTU1, CHERP, RNF40, TRDV3, HSPBP1, CTD-2574D22.6, UBE2M, SESN2, IRAK1, AHCY, GFER, SNRPA1, MRPL38, YDJC, KHSRP,
EIF4EBP1, UBE2S, SLC25A10, SNRPB, MRPS34, SMPD4, DHX37, DCAF15, MCM2, EIF3B, RPS7, RPL23AP42, MRPS2, SCYL1, TSSC4, GAL, PTBP1, BORCS6, NKX2-5, RPS7P13, THAP5P1, E2F3, RRP1B, WDR5, FBXL19,
RPUSD1, HES4, SPOUT1, GALK1, HOXB6, SIVA1, DHX30, MRPL37, XRCC3, ADCK2, METTL26, ZNF503, ZNF768, NME3, RNF126, LRFN1, PDCD2, CAPN15, NACAP8, MCM7, WDR18, RP11-242C24.2, ELP5, RPS4XP9, THOP1,
AC008065.1, NKX2-4, CTA-242H14.1, PRDM13, STUB1, MRPL28, HOXB9, EEF2, SLC25A1, CLN6, MRPL4, MNX1, PRELID1, RNASEH2C, KIAA2013, BYSL, VARS1, CYC1, RCC1, SHMT2, WDR4, ADRM1, RPL18, UQCRH, DDX49,
GIPC1, RPS10, C19orf81, CCDC86, CDK16, OXLD1, RRP1, RP11-510M2.7, AKT1S1, POLR2E, NDUFAF3, CNOT3, PA2G4, NPM3, AK2, RAVER1, CDC25A, RP11-42D20.1, SAP18P2, RPS8, POLA2, RAB5C, ELAC2, ENTR1, HASPIN,
GPS1, STRN4, TFDP1, TMEM161A, ARMC6, E2F1, CTDNEP1, TMEM132E, NCLN, HDAC1, FBL, GRWD1, APRT, MDC1, TBC1D10B, UPF1, GRK6, RPSAP73, UBL4A, GEMIN4, TLX3, RPS15, HPS6, DUS1L, PRMT2IP,
BOLA2B, PRR7, EIF3I, SETD1A, IRF2BP1, PSMD8, RP11-36C20.1, IRS4, NDUFS5P3, JTB, PTGES2, MTND1P23, NDUFB10, TTLL12, SPINDOC, MRPS15, POLD1, POLD2, CDC37, EIF3K, TRIM11, PPP1R14B, MDH2, TROAP, RPL7A,
PUSL1, NDUFS8, MIF, HNRNPUL1, INCENP, HCFC1, CDKN2C, TMUB1, HSD17B10, TMEM201, CLUH, MBD3, LRRC45, CSNK1G2, YBX1, EIF5A, ZNF777, MID1IP1, TRIM28, ESPL1, SIGMAR1, RP11-398J16.1, SAMD11, ATXN2L, MCM4,
LRRC59, SF3A1, AC009517.2, SLC33A2, KLHL17, TRMT2A, ZNF787, PRRC2A, LRP3, SLC1A5, LMNB2, B4GALT2, ISOC2, HOXA4, SGTA, LRRIQ3, BCOR, ZNRD2, RITA1, NENF, MEN1, PRMT7, TAF10, RSPH6A, IPO4
